regulation of Arp2/3 complex-mediated actin nucleation
Bos taurus, Gene Ontology annotations

Any process that modulates the frequency, rate or extent of actin nucleation mediated by the Arp2/3 complex and interacting proteins.

Identifier: GO:0034315
Parent terms: is a regulation of actin nucleation
Regulates: regulates Arp2/3 complex-mediated actin nucleation
Child terms with annotated genes: negative regulation of Arp2/3 complex-mediated actin nucleation (5); positive regulation of Arp2/3 complex-mediated actin nucleation (5)
Aspect: biological process
Evidence codes: IBA biological aspect of ancestor; IEA electronic annotation; ISS sequence or structural similarity

Genes annotated directly (2):
- AP1AR (adaptor related protein complex 1 associated regulatory protein): involved in, IEA
- ARF1 (ADP ribosylation factor 1): involved in, ISS

Genes annotated directly: involved in, IBA (4):
- ARFIP1 (ADP ribosylation factor interacting protein 1)
- ARFIP2 (ADP ribosylation factor interacting protein 2)
- CARMIL3 (capping protein regulator and myosin 1 linker 3)
- PICK1 (protein interacting with PRKCA 1)

Further genes annotated to more specific terms (9):
- CORO1B (coronin 1B)
- GMFG (glia maturation factor gamma)
- WASF2 (WASP family member 2)
- CYFIP1 (cytoplasmic FMR1 interacting protein 1)
- GMFB (glia maturation factor beta)
- NCKAP1 (NCK associated protein 1)
- DNAI3 (dynein axonemal intermediate chain 3)
- WASF3 (WASP family member 3)
- WASF1 (WASP family member 1)
